Organism: Drosophila melanogaster
Source: Gene Ontology annotations
Aspect: molecular function
Evidence codes: IDA direct assay; TAS traceable author statement

Genes annotated directly (2):
- Dcr-2 (Dicer-2): enables, IDA PMID:21419681
- spn-E (spindle E): enables, TAS PMID:9988212

Further genes annotated to more specific terms (57):
- abs (abstrakt)
- ais (aramis)
- armi (armitage)
- ath (athos)
- bel (belle)
- BoYb (Brother of Yb)
- Brr2 (Brr2 U5 snRNP complex subunit)
- CG10077 (uncharacterized protein)
- CG10333 (uncharacterized protein)
- CG14443 (uncharacterized protein)
- CG1582 (uncharacterized protein)
- CG31368 (uncharacterized protein)
- CG3225 (uncharacterized protein)
- CG32344 (uncharacterized protein)
- CG5800 (uncharacterized protein)
- CG6418 (uncharacterized protein)
- CG6701 (uncharacterized protein)
- CG7483 (uncharacterized protein)
- CG7878 (uncharacterized protein)
- CG8611 (uncharacterized protein)
- CG8915 (uncharacterized protein)
- CG9143 (uncharacterized protein)
- CG9630 (uncharacterized protein)
- Dbp21E2 (DEAD box protein 21E2)
- Dbp45A (DEAD box protein 45A)
- Dbp73D (Dead box protein 73D)
- Dbp80 (Dead box protein 80)
- Ddx1 (Dead-box-1)
- Ddx56 (DEAD-box helicase 56)
- Dhx15 (DEAH-box helicase 15)
- eIF4A (eukaryotic translation initiation factor 4A)
- fs(1)Yb (female sterile (1) Yb)
- Gem3 (Gemin 3)
- Hel25E (Helicase at 25E)
- Helz (Helicase with zinc finger)
- kz (kurz)
- l(2)37Cb (lethal (2) 37Cb)
- mahe (maheshvara)
- me31B (maternal expression at 31B)
- mle (maleless)
- Mov10 (Mov10 RISC complex RNA helicase)
- Mtr4 (Mtr4 helicase)
- pea (peanuts)
- pit (pitchoune)
- Prp16 (pre-mRNA processing factor 16)
- Prp5 (pre-mRNA processing factor 5)
- pths (porthos)
- Rhau (RHAU helicase)
- rin (rasputin)
- Rm62 (Rm62)
- Rs1 (Rs1)
- Setx (Senataxin)
- SoYb (Sister of Yb)
- Suv3 (Suv3 helicase)
- tst (twister)
- Upf1 (Upf1 RNA helicase)
- vas (vasa)

GO term: ATP-dependent activity, acting on RNA
Catalysis of the reaction: ATP + H2O = ADP + phosphate; this reaction requires the presence of RNA, and it drives another reaction.
Identifier: GO:0008186
Synonyms: ATPase activity, acting on RNA; ATPase, acting on RNA; RNA-dependent adenosinetriphosphatase activity; RNA-dependent ATPase activity
Parent terms: is a ATP-dependent activity
Child terms with annotated genes: RNA helicase activity (58); DNA/RNA helicase activity (2)
